# Methylcobalamin deficiency type cblE ORPHA:2169

Organism: Homo sapiens
Source: Enrichr library Orphanet Augmented 2021
Set type: genes associated with a disease
Resource: http://www.orphadata.org/

Genes (101):
ABCE1 ALKBH8 AP3M1 API5 BRIX1 C5orf22 CBLL1 CDC23 CEBPZ CHAC2 COX10 CUL1 DCAF1 DDX18 DDX31 DDX47 DHX15 EIF2A EIF2S1 FASTKD2 FASTKD3 G3BP1 GART GFM1 GFM2
GORAB HACL1 HEATR1 HSPA9 IARS1 INTS13 KANSL2 LARP4 LRRC40 LTV1 MAK16 MARS2 MRPL19 MRPL32 MRPL39 MRPS30 MTERF3 MTRR NCBP1 NOC3L NOL10 NOL11 NOL8 NOP58 NSUN2
NUDCD1 NUP160 NUP54 NUP88 NUP98 ORC5 OTUD6B PCID2 PEX3 PIGW PIK3R4 POLR1B PRELID3B PRMT3 PSMC2 RABGGTB RECQL RINT1 RIOK1 RIOK2 RMP64 RRN3 RSL1D1 SDAD1 SHLD2
SLC25A32 SRFBP1 SUPV3L1 TADA1 TAF1A TAF2 TFB2M TGDS TMEM209 TMEM267 TPP2 TRMT11 TRMT13 TRMT61B TTC27 UCHL5 URB2 UTP15 UTP25 UTP4 WDR36 WDR43 WDR75 XPO4 ZFR
ZW10
